Gene set: TG(18:0/20:2n6/18:3(9Z,12Z,15Z))
Species: Homo sapiens
Database: Harmonizome dataset HMDB Metabolites of Enzymes
Link: http://www.hmdb.ca/metabolites/HMDB45147
Set type: metabolite
Association: protein-metabolite associations by manual literature curation
Measurement: association by literature curation

Genes (34):
- P4HB (prolyl 4-hydroxylase subunit beta)
- LPL (lipoprotein lipase)
- PNPLA4 (patatin like domain 4, phospholipase and triacylglycerol lipase)
- PNLIPRP2 (pancreatic lipase related protein 2 (gene/pseudogene))
- SLC27A1 (solute carrier family 27 member 1)
- LIPG (lipase G, endothelial type)
- DGAT2 (diacylglycerol O-acyltransferase 2)
- LIPE (lipase E, hormone sensitive type)
- CETP (cholesteryl ester transfer protein)
- PNLIP (pancreatic lipase)
- DGAT1 (diacylglycerol O-acyltransferase 1)
- MOGAT2 (monoacylglycerol O-acyltransferase 2)
- MOGAT3 (monoacylglycerol O-acyltransferase 3)
- CPT2 (carnitine palmitoyltransferase 2)
- LIPF (lipase F, gastric type)
- PNLIPRP1 (pancreatic lipase related protein 1)
- APOE (apolipoprotein E)
- CES1 (carboxylesterase 1)
- APOA5 (apolipoprotein A5)
- MGLL (monoglyceride lipase)
- MOGAT1 (monoacylglycerol O-acyltransferase 1)
- APOA1 (apolipoprotein A1)
- CEL (carboxyl ester lipase)
- APOC3 (apolipoprotein C3)
- LIPA (lipase A, lysosomal acid type)
- MTTP (microsomal triglyceride transfer protein)
- PNPLA3 (patatin like domain 3, 1-acylglycerol-3-phosphate O-acyltransferase)
- CPT1A (carnitine palmitoyltransferase 1A)
- APOB (apolipoprotein B)
- CPT1B (carnitine palmitoyltransferase 1B)
- APOA4 (apolipoprotein A4)
- CD36 (CD36 molecule (CD36 blood group))
- PLB1 (phospholipase B1)
- LIPC (lipase C, hepatic type)
